# Electrocardiography

Organism: Homo sapiens
Source: Harmonizome dataset DisGeNET Gene-Phenotype Associations
Set type: phenotype
Association: gene-phenotype associations curated from genetic association studies
Measurement: genetic association by data aggregation from genome-wide association and other genetic association studies

Recording of the moment-to-moment electromotive forces of the HEART as projected onto various sites on the body's surface, delineated as a scalar function of time. The recording is monitored by a tracing on slow moving chart paper or by observing it on a cardioscope, which is a CATHODE RAY TUBE DISPLAY. (Experimental Factor Ontology, EFO_0004327)

Genes (7):
ACTB, IGF1R, LUZP1, NFIA, NOS1AP, SCN10A, SCN5A

Link: https://www.disgenet.org/browser/0/1/0/C1623258
